Organism: Homo sapiens
Source: Harmonizome dataset COMPARTMENTS Text-mining Protein Localization Evidence Scores
Set type: cellular component
Association: protein-cellular component associations from automated text-mining of biomedical literature
Measurement: association by text-mining

Genes (351):
H2AC19, H2AC18, H2AC20, H3-3A, H3-3B, H3-7, CENPA, HJURP, H4C9, H4C12, H4C8, H4C4, H4C5, H4C14, H4C15, H4C6, H4C1, H4C2, H4C3, H4C11, H4C16, H4C13, CENPN, H3-5, CENPC,
CENPS, PARP1, CASP3, AIFM3, CENPH, H2AB2, CENPT, H2AB1, CENPB, H2AC4, H2AC8, H2AZ2, MACROH2A1, MACROH2A2, H2AJ, H2AC17, H2AC7, H2AC14, H2AC12, H2AC11, SMARCA4, RBBP4, SMARCA2, DNTT, HMGN1,
H2BC1, H2BC9, H2BC5, H2BC18, H2BC26, H2BC4, H2BC7, H2AZ1, HMGN2, MAP2K5, CHD1, HDAC9, SMARCA5, H3C15, H3C14, H3C13, TOP1, PTMS, KAT2B, HMGN5, SMARCA1, HMGB1, HMGB2, H2AX, KAT2A,
HDAC1, NFIC, BDP1, GTF3C1, NFIX, SETD2, HMGB3, PIR, SRCAP, SUPT6H, LGALS4, DNASE1, H1-1, TBP, MAPK7, JUN, SSRP1, TP53, NFIB, NFIA, DNMT3B, CHAF1A, EP400, MECP2, ATF1,
CETN1, RPS6KA5, HMGN3, SLBP, HABP2, CARD17P, PRC1, HDAC2, H1-2, NR3C1, PTPN13, DNAH8, HNMT, H1-5, GTF3A, CETN2, H3C6, BANF1, H3C3, H3C10, CREBBP, SMARCB1, MGAM, H3C1, EP300,
DNMT3A, DNASE1L3, DNMT1, KAT5, BAX, H1-4, BAZ1A, BAZ1B, H1-10, CTCF, SP6, DOT1L, CD4, KDM1A, HSPA4, CBX3, SMARCC1, CBX5, HDAC3, XAB2, KAT7, SETD1A, MEAF6, TAF8, BPTF,
POLI, PRDM9, SLK, ATRX, ING4, TTF1, MN1, FOS, NTHL1, ARID2, EZH2, H1-3, CENPW, ANXA5, RCOR1, TADA2A, GTF2B, TRAF3, KLF1, POU2F1, CECR2, XPA, ASXL1, STRA13, RCOR2,
LIG1, PHF8, HAT1, XPC, ESR1, ARID1A, TIMM8B, NFE2, CASP7, NF1, CHD4, H3C8, H3C12, H3C11, H3C7, H3C2, H3C4, RNF168, PARG, DCAF4, RCOR3, CHRAC1, KDM2A, AASDHPPT, FOXA1,
PRAMEF10, H1-6, NAP1L1, KBTBD11, JADE3, H2AB3, HP1BP3, HDAC8, SPTB, HDAC5, BRD4, CDKN1A, ASPH, APCS, BCL2, ELP3, ING1, ATXN7, BRPF1, DNMT3L, ATM, RNF8, CREB1, CHD3, WDR5,
PGR, ME3, TRRAP, USP16, AADACL3, H1-0, NAP1L4, MSL3, SUV39H1, YY1, EDF1, SBF1, SS18L1, TFF1, TAF3, CASP8, JADE1, HLX, PCNA, PHF10, RAD54B, BRD2, RNF20, JDP2, SETD3,
KMT2A, JADE2, CTCFL, PBRM1, TLE3, BAZ2A, WIPF2, CHD6, CASP9, TGFB1, IFNB1, DFFB, PADI4, EED, ASF1A, KRT19, ING5, PRM2, SUPT5H, SMARCC2, ZBTB32, LIG3, PRSS50, TNF, KDM5C,
SMARCAD1, RAD51, YEATS4, BMI1, APOH, COPRS, MKRN3, UNG, RNF169, TAT, LDB3, CENPL, ALB, CENPQ, NPM3, KAT8, HMGCR, BRD1, BCL7C, NCOR1, CUX1, MYB, FOXM1, IRS1, PRM1,
H2BW1, BRCA1, SUPT7L, ING3, CARM1, FOXA2, ACTR3B, SIRT1, TLR9, TOP3A, STK38, ZW10, PLAU, MTA1, SPACA5, SET, DDB1, KDM7A, SCN10A, SIN3B, SLC38A2, CHD5, DNA2, ASH2L, TAL1,
CUL3, RCC1, DPF3, CDK9, NIPSNAP3B, MORC3, KRT18, AKT1, MTM1, TNFRSF1B, REST, DCAF1, RAD50, HDAC4, HRAS, GADD45A, SIN3A, CENPU, DDB2, LRWD1, OGA, NCOA1, CRP, SUPT4H1, CDR2,
ACTR8

Set: dna bending complex
A protein-DNA complex that contains DNA in combination with a protein which binds to and bends DNA. Often plays a role in DNA compaction. (Gene Ontology, GO_1990104)
